Gene set: PMC3040305-10585 2010 9367 MOESM1 ESM.xls-Suppl Table S3 - TranscriptVenn-TZ Down
Species: Homo sapiens
Database: Enrichr library Rummagene signatures
Study: PMC3040305
Set type: gene sets mined from supplementary tables of open-access papers
Resource: https://rummagene.com/

Labelled down (91):
- ACOT7 (acyl-CoA thioesterase 7)
- ADAM15 (ADAM metallopeptidase domain 15)
- ADGRG6 (adhesion G protein-coupled receptor G6)
- ANLN (anillin, actin binding protein)
- ARHGDIB (Rho GDP dissociation inhibitor beta)
- ARHGEF39 (Rho guanine nucleotide exchange factor 39)
- BARD1 (BRCA1 associated RING domain 1)
- BUB1 (BUB1 mitotic checkpoint serine/threonine kinase)
- BUB1B (BUB1 mitotic checkpoint serine/threonine kinase B)
- CCNB1 (cyclin B1)
- CCNF (cyclin F)
- CDC20 (cell division cycle 20)
- CDCA3 (cell division cycle associated 3)
- CDCA8 (cell division cycle associated 8)
- CDKN3 (cyclin dependent kinase inhibitor 3)
- CENPA (centromere protein A)
- CEP70 (centrosomal protein 70)
- CKS2 (CDC28 protein kinase regulatory subunit 2)
- CLCC1 (chloride channel CLIC like 1)
- CPT1A (carnitine palmitoyltransferase 1A)
- CYP2C18 (cytochrome P450 family 2 subfamily C member 18)
- CYP2C19 (cytochrome P450 family 2 subfamily C member 19)
- CYP2C9 (cytochrome P450 family 2 subfamily C member 9)
- DEPDC1 (DEP domain containing 1)
- DEPDC1B (DEP domain containing 1B)
- DOK7 (docking protein 7)
- ECT2 (epithelial cell transforming 2)
- EMP2 (epithelial membrane protein 2)
- FAS (Fas cell surface death receptor)
- FZD5 (frizzled class receptor 5)
- GAS2L3 (growth arrest specific 2 like 3)
- GCH1 (GTP cyclohydrolase 1)
- GPSM2 (G protein signaling modulator 2)
- GRK2 (G protein-coupled receptor kinase 2)
- HHEX (hematopoietically expressed homeobox)
- HSH2D (hematopoietic SH2 domain containing)
- HSPA4L (heat shock protein family A (Hsp70) member 4 like)
- IER5 (immediate early response 5)
- KHSRP (KH-type splicing regulatory protein)
- KIF20A (kinesin family member 20A)
- KIF23 (kinesin family member 23)
- KLHL23 (kelch like family member 23)
- LRATD2 (LRAT domain containing 2)
- MGST1 (microsomal glutathione S-transferase 1)
- MILR1 (mast cell immunoglobulin like receptor 1)
- MKI67 (marker of proliferation Ki-67)
- MPP7 (MAGUK p55 scaffold protein 7)
- MTA1 (metastasis associated 1)
- NDC80 (NDC80 kinetochore complex component)
- NEK2 (NIMA related kinase 2)
- NQO1 (NAD(P)H quinone dehydrogenase 1)
- NSD2 (nuclear receptor binding SET domain protein 2)
- NUDT1 (nudix hydrolase 1)
- PARD6A (par-6 family cell polarity regulator alpha)
- PDIK1L (PDLIM1 interacting kinase 1 like)
- PHF19 (PHD finger protein 19)
- PHLPP1 (PH domain and leucine rich repeat protein phosphatase 1)
- PIF1 (PIF1 5'-to-3' DNA helicase)
- PPP1R26 (protein phosphatase 1 regulatory subunit 26)
- PRC1 (protein regulator of cytokinesis 1)
- RAPH1 (Ras association (RalGDS/AF-6) and pleckstrin homology domains 1)
- RNASET2 (ribonuclease T2)
- RNF19A (ring finger protein 19A, RBR E3 ubiquitin protein ligase)
- RPP25 (ribonuclease P/MRP subunit p25)
- RUMY1 (regulator of UNG2 and MKLN1 interacting yippee protein 1)
- RUMY2 (RUMY family member 2)
- RUMY3 (RUMY family member 3)
- RUMY4 (RUMY family member 4)
- SACK1D (scaffolding CK1 anchoring protein D)
- SNRNP25 (small nuclear ribonucleoprotein U11/U12 subunit 25)
- SNX5 (sorting nexin 5)
- STK39 (serine/threonine kinase 39)
- STOM (stomatin)
- SUSD2 (sushi domain containing 2)
- TACC3 (transforming acidic coiled-coil containing protein 3)
- TENT5C (terminal nucleotidyltransferase 5C)
- TFDP1 (transcription factor Dp-1)
- TFDP3 (transcription factor Dp family member 3)
- TGFA (transforming growth factor alpha)
- TMEM156 (transmembrane protein 156)
- TNFRSF10A (TNF receptor superfamily member 10a)
- TNFRSF10B (TNF receptor superfamily member 10b)
- TNFRSF10C (TNF receptor superfamily member 10c)
- TNFRSF10D (TNF receptor superfamily member 10d)
- TOP2A (DNA topoisomerase II alpha)
- TP63 (tumor protein p63)
- TRAK1 (trafficking kinesin protein 1)
- TROAP (trophinin associated protein)
- UBE2C (ubiquitin conjugating enzyme E2 C)
- UNC93B1 (unc-93B1 regulator of TLR signaling)
- ZC3HAV1 (zinc finger CCCH-type containing, antiviral 1)
